neuron apoptotic process
Homo sapiens, Gene Ontology annotations

Any apoptotic process in a neuron, the basic cellular unit of nervous tissue. Each neuron consists of a body, an axon, and dendrites. Their purpose is to receive, conduct, and transmit impulses in the nervous system.

Identifier: GO:0051402
Synonyms: apoptosis of neuronal cells; apoptosis of neurons; neuron programmed cell death by apoptosis; neuronal cell apoptosis; neuronal cell programmed cell death by apoptosis; programmed cell death of neuronal cells by apoptosis
Parent terms: is a apoptotic process
Child terms with annotated genes: neuron intrinsic apoptotic signaling pathway in response to oxidative stress (2); motor neuron apoptotic process (4); hippocampal neuron apoptotic process (2)
Aspect: biological process
Evidence codes: IBA biological aspect of ancestor; IDA direct assay; IEA electronic annotation; IGI genetic interaction; IMP mutant phenotype; ISS sequence or structural similarity; TAS traceable author statement

Genes annotated directly (22):
- ATN1 (atrophin 1): involved in, IDA PMID:10085113
- BCL2 (BCL2 apoptosis regulator): involved in, TAS PMID:16167175
- BID (BH3 interacting domain death agonist): involved in, TAS PMID:16167175
- BNIP3 (BCL2 interacting protein 3): involved in, ISS; IEA
- CDK5 (cyclin dependent kinase 5): involved in, TAS PMID:21473899; IBA
- DIABLO (diablo IAP-binding mitochondrial protein): involved in, IBA
- ERBB3 (erb-b2 receptor tyrosine kinase 3): involved in, IMP PMID:17701904
- FAM162A (family with sequence similarity 162 member A): involved in, IBA; IEA
- GAPDH (glyceraldehyde-3-phosphate dehydrogenase): involved in, ISS
- LIG4 (DNA ligase 4): involved in, ISS
- LMTK1 (lemur tail kinase 1): involved in, IBA
- LONRF2 (LON peptidase N-terminal domain and ring finger 2): involved in, IBA
- MAP3K5 (mitogen-activated protein kinase kinase kinase 5): involved in, ISS; IBA; IEA
- NAE1 (NEDD8 activating enzyme E1 subunit 1): involved in, IDA PMID:14557245
- NGF (nerve growth factor): involved in, IGI with NGFR PMID:11927634
- NGFR (nerve growth factor receptor): involved in, IGI with NGF PMID:11927634
- NLRP1 (NLR family pyrin domain containing 1): involved in, IDA PMID:15212762
- SCN2A (sodium voltage-gated channel alpha subunit 2): acts upstream of or within, ISS
- SIAH1 (siah E3 ubiquitin protein ligase 1): involved in, ISS; IEA
- TNFRSF21 (TNF receptor superfamily member 21): involved in, IBA; IEA
- TRPC5 (transient receptor potential cation channel subfamily C member 5): involved in, ISS; IEA
- ZNF212 (zinc finger protein 212): acts upstream of or within, IDA (occurs in Purkinje cell) PMID:34815492

Genes annotated directly: involved in, IEA (7):
GRIK2, HTRA2, NPR2, PRNP, SLC1A1, TUBA1A, VPS54

Further genes annotated to more specific terms (6):
APP, ATF2, DAXX, ELK1, FAS, NR3C1
